APBA3 (Homo sapiens): relations recorded in MSigDB transcription factor motif sets

APBA3 has its expression controlled by ELK1; STAT1; TCF12.